GO term: negative regulation of peptidyl-tyrosine phosphorylation
Species: Mus musculus
Database: Gene Ontology annotations
Description: Any process that stops, prevents, or reduces the frequency, rate or extent of the phosphorylation of peptidyl-tyrosine.
Identifier: GO:0050732
Synonyms: down regulation of peptidyl-tyrosine phosphorylation; down-regulation of peptidyl-tyrosine phosphorylation; downregulation of peptidyl-tyrosine phosphorylation
Parent terms: is a negative regulation of protein phosphorylation; is a regulation of peptidyl-tyrosine phosphorylation
Regulates: negatively regulates peptidyl-tyrosine phosphorylation
Child terms with annotated genes: negative regulation of tyrosine phosphorylation of STAT protein (7); negative regulation of protein tyrosine kinase activity (13)
Aspect: biological process
Evidence codes: IDA direct assay; IMP mutant phenotype; ISO sequence orthology; ISS sequence or structural similarity

Genes annotated directly (11):
- Cadm4 (cell adhesion molecule 4): involved in, IMP (has input UniProtKB:P21860) PMID:23611113; ISO
- Dmtn (dematin actin binding protein): involved in, IMP PMID:18505823
- Errfi1 (ERBB receptor feedback inhibitor 1): involved in, ISS; ISO
- Igf1 (insulin-like growth factor 1): acts upstream of or within, IMP PMID:21677284
- Lrrk1 (leucine-rich repeat kinase 1): acts upstream of or within, IMP (occurs in osteoclast; negatively regulates peptidyl-tyrosine phosphorylation) PMID:23526378
- Ptpn6 (protein tyrosine phosphatase, non-receptor type 6): acts upstream of or within, IMP (negatively regulates peptidyl-tyrosine phosphorylation) PMID:9254656
- Ptprc (protein tyrosine phosphatase receptor type C): acts upstream of or within, IMP (negatively regulates peptidyl-tyrosine phosphorylation) PMID:7499277; IMP (negatively regulates peptidyl-tyrosine phosphorylation) PMID:8175795
- Samsn1 (SAM domain, SH3 domain and nuclear localization signals, 1): involved in, IMP PMID:19923443
- Sfrp2 (secreted frizzled-related protein 2): involved in, IDA PMID:10980594
- Sh2d1b1 (SH2 domain containing 1B1): acts upstream of or within, IMP (negatively regulates peptidyl-tyrosine phosphorylation) PMID:16127454
- Spink1 (serine peptidase inhibitor, Kazal type 1): acts upstream of or within, IDA (negatively regulates peptidyl-tyrosine phosphorylation) PMID:22228629

Genes annotated directly: involved in, ISO (4):
Il18, Pecam1, Ptpn1, Sfrp1

Further genes annotated to more specific terms (18):
Ptk6, Hnf4a, Srcin1, Cav1, Ptpn2, Socs5, Tsg101, Vps25, Socs4, Gprc5a, Ggnbp2, Pibf1, Socs1, Zfyve28, Zgpat, Parp14, Ift54, Chmp6
